heme O biosynthetic process
Candidozyma auris, Gene Ontology annotations

The chemical reactions and pathways resulting in the formation of heme O, a derivative of heme containing a 17-carbon hydroxyethylfarnesyl side chain at position 8 of the tetrapyrrole macrocycle.

Identifier: GO:0048034
Synonyms: haem O biosynthesis; haem O biosynthetic process; heme O anabolism; heme O biosynthesis; heme O formation; heme O synthesis
Parent terms: is a heme biosynthetic process
Aspect: biological process
Evidence codes: IEA electronic annotation

Genes annotated directly (1):
- CJI97_004745: acts upstream of or within, IEA
